Organism: Xenopus laevis
Source: Gene Ontology annotations
Aspect: biological process
Evidence codes: IEA electronic annotation

Genes annotated directly (2):
- slc1a5.L (solute carrier family 1 member 5 L homeolog): acts upstream of or within, IEA
- slc1a5.S (solute carrier family 1 member 5 S homeolog): acts upstream of or within, IEA

Further genes annotated to more specific terms (18):
slc17a7.S, slc1a2.L, slc1a3.L, slc1a3.S, slc1a6.L, slc1a6.S, slc1a7.L, slc1a7.S, slc25a29.L, slc25a29.S, slc7a11.L, slc7a11.S, slc7a2.2.L, slc7a6.L, ttyh1.L, ttyh1.S, ttyh2.S, ttyh3.S

GO term: L-alpha-amino acid transmembrane transport
The directed movement of L-alpha-amino acid across a membrane by means of some agent such as a transporter or a pore.
Identifier: GO:1902475
Parent terms: is a amino acid transmembrane transport; is a L-amino acid transport; is a carboxylic acid transmembrane transport
Child terms with annotated genes: L-glutamate transmembrane transport (14); L-ornithine transmembrane transport (2); L-arginine transmembrane transport (2)
